Organism: Homo sapiens
Source: DisGeNET, curated associations
Class: Disease or Syndrome

Associated genes (6):
- DOCK6 (dedicator of cytokinesis 6): score 0.70; CTD, GENOMICS_ENGLAND; 0 papers
- ARHGAP31 (Rho GTPase activating protein 31): score 0.65; CTD, GENOMICS_ENGLAND; 4 papers
- NOTCH1 (notch receptor 1): score 0.56; CTD, GENOMICS_ENGLAND; 1 papers
- EOGT (EGF domain specific O-linked N-acetylglucosamine transferase): score 0.56; CTD, GENOMICS_ENGLAND; 1 papers
- DLL4 (delta like canonical Notch ligand 4): score 0.54; CTD, GENOMICS_ENGLAND; 0 papers
- RBPJ (recombination signal binding protein for immunoglobulin kappa J region): score 0.51; CTD, GENOMICS_ENGLAND; 2 papers

Disease: Adams-Oliver syndrome 1
UMLS: C4551482
